Organism: Danio rerio
Source: FishEnrichr library GO Biological Process GeneRIF Predicted zscore
Set type: genes predicted for the term from their co-expression with genes already linked to it

Genes (59):
itga5 gpr132b inpp5d spi1b cybb gemin2 trpv1 klf6a klf2b cldnb tlr5b cebp1 cnp glrx2 furina cxcl18b xbp1 fli1rs msna rac2 il4r.1 trib3 qtman cxcr4b scinlb
snx5 casp8 ahr2 cap1 rfng ltbp3 nfkb1 fermt2 erg entpd1 gna13b hlx1 mmp25b mpx tfpi2 ifnphi1 wasb ednraa mafba grna tnfrsf1a fn1a stat6 tspan36 cd164
flna il6st wt1a ippk selp slc7a3a lyn kita tlr5a

Set: negative regulation of protein processing (GO:0010955)
